positive regulation of cell proliferation involved in heart morphogenesis (GO:2000138)
Homo sapiens, miEAA, GO Annotations indirect mature

microRNAs (91):
hsa-miR-4774-5p, hsa-miR-548bb-3p, hsa-miR-507, hsa-miR-6815-3p, hsa-miR-25-3p, hsa-miR-302f, hsa-miR-424-5p, hsa-miR-2467-3p, hsa-miR-193b-5p, hsa-miR-450b-5p, hsa-miR-218-5p, hsa-miR-6838-5p, hsa-miR-195-5p, hsa-miR-557, hsa-miR-8061, hsa-miR-153-5p, hsa-miR-4708-3p, hsa-miR-3714, hsa-miR-320d, hsa-miR-155-5p, hsa-miR-16-5p, hsa-miR-4318, hsa-miR-490-3p, hsa-miR-6814-5p, hsa-miR-92a-3p,
hsa-miR-208b-5p, hsa-miR-532-5p, hsa-miR-9-3p, hsa-miR-124-3p, hsa-miR-3622a-3p, hsa-miR-4693-5p, hsa-miR-548ah-5p, hsa-miR-3923, hsa-miR-377-3p, hsa-miR-548ac, hsa-miR-320b, hsa-miR-208a-5p, hsa-miR-3622b-3p, hsa-miR-4715-3p, hsa-miR-3680-3p, hsa-miR-3064-3p, hsa-miR-5585-3p, hsa-miR-32-5p, hsa-miR-3133, hsa-let-7b-5p, hsa-miR-6811-5p, hsa-miR-6809-5p, hsa-miR-4468, hsa-miR-1910-3p, hsa-miR-320c,
hsa-miR-320a-3p, hsa-miR-3140-3p, hsa-miR-4429, hsa-miR-548h-3p, hsa-miR-186-5p, hsa-miR-15a-5p, hsa-miR-619-3p, hsa-miR-32-3p, hsa-miR-545-3p, hsa-miR-133a-3p, hsa-miR-362-3p, hsa-miR-363-3p, hsa-miR-6765-3p, hsa-miR-4446-5p, hsa-miR-603, hsa-miR-499b-3p, hsa-miR-367-3p, hsa-miR-3941, hsa-miR-96-3p, hsa-miR-6077, hsa-miR-8485, hsa-miR-329-3p, hsa-miR-6511a-5p, hsa-miR-15b-5p, hsa-miR-4760-5p,
hsa-miR-375-3p, hsa-miR-548d-3p, hsa-miR-6511b-5p, hsa-miR-548z, hsa-miR-92b-3p, hsa-miR-4742-5p, hsa-miR-499a-3p, hsa-miR-4789-3p, hsa-miR-561-3p, hsa-miR-497-5p, hsa-miR-4474-3p, hsa-miR-3609, hsa-miR-2681-5p, hsa-miR-18a-5p, hsa-miR-892a, hsa-miR-7-5p
